DNA synthesis involved in UV-damage excision repair
Homo sapiens, Gene Ontology annotations

Any DNA synthesis that is involved in UV-damage excision repair.

Identifier: GO:1904161
Synonyms: DNA synthesis involved in UV-damaged DNA endonuclease-dependent excision repair; DNA synthesis involved in UVDE-dependent excision repair; DNA synthesis involved in UVER
Parent terms: is a DNA synthesis involved in DNA repair; part of UV-damage excision repair
Aspect: biological process
Evidence codes: IBA biological aspect of ancestor; IMP mutant phenotype

Genes annotated directly (1):
- POLD3 (DNA polymerase delta 3, accessory subunit): involved in, IBA

Shown not to apply (1):
- POLA1 (DNA polymerase alpha 1, catalytic subunit): involved in, IMP PMID:1730053
